Organism: Homo sapiens
Source: MSigDB 2026.2.Hs, Reactome pathways

Members (32):
ANK3, ARHGAP32, CANX, CDH1, CSNK2A1, CSNK2A2, CSNK2A3, CSNK2B, CTNNB1, DAD1, DDOST, FURIN, GANAB, JUP, MOGS, OST4, OSTC, PCSK6, PCSK7, PIP5K1C, POMT1, POMT2, PRKCSH, RPN1, RPN2,
SEC11A, SEC11C, SPCS1, SPCS2, SPCS3, STT3A, TMEM258

Gene set: REACTOME_REGULATION_OF_CDH1_POSTTRANSLATIONAL_PROCESSING_AND_TRAFFICKING_TO_PLASMA_MEMBRANE
Regulation of CDH1 posttranslational processing and trafficking to plasma membrane
Exact source: R-HSA-9768727
